GO term: phosphoric diester hydrolase activity
Species: Candida albicans SC5314
Database: Gene Ontology annotations
Description: Catalysis of the hydrolysis of a phosphodiester to give a phosphomonoester and a free hydroxyl group.
Identifier: GO:0008081
Parent terms: is a phosphoric ester hydrolase activity
Child terms with annotated genes: cyclic-nucleotide phosphodiesterase activity (3); phosphodiesterase I activity (1); C-type glycerophospholipase activity (4); D-type glycerophospholipase activity (2); sphingomyelin phosphodiesterase activity (2); glycerophosphocholine phosphodiesterase activity (1); tyrosyl-DNA phosphodiesterase activity (2)
Aspect: molecular function
Evidence codes: IBA biological aspect of ancestor; IEA electronic annotation

Genes annotated directly: enables, IEA (4):
- CAALFM_C304650WA (uncharacterized protein)
- LIG1 (tRNA ligase)
- CAALFM_C602420WA (phosphatidylglycerol phospholipase)
- PHO81 (Pho81p)

Genes annotated directly: enables, IBA (8):
APN1, APN2, ASM3, CAALFM_C104800CA, CAALFM_C400850CA, CAALFM_C500530WA, FGR22, PLC2

Further genes annotated to more specific terms (9):
- CAALFM_C100470CA (N-acetylphosphatidylethanolamine-hydrolyzing phospholipase D)
- CAALFM_C503030WA (uncharacterized protein)
- CAALFM_CR06690CA (2',3'-cyclic-nucleotide 3'-phosphodiesterase)
- GDE1 (glycerophosphocholine phosphodiesterase)
- ISC1 (inositol phosphosphingolipid phospholipase)
- PDE1 (3',5'-cyclic-nucleotide phosphodiesterase PDE1)
- PDE2 (3',5'-cyclic-nucleotide phosphodiesterase)
- PLC1 (phosphatidylinositol phospholipase C)
- PLD1 (phospholipase D)
